Phenotype: abnormal actomyosin contractile ring morphology
Species: Schizosaccharomyces pombe
Database: PomBase single-locus phenotype annotations
Description: A physical cellular phenotype observed in the vegetative growth phase of the life cycle in which the size, shape, or structure of the actomyosin contractile ring is abnormal.
Identifier: FYPO:0003338
Synonyms: abnormal actomyosin contractile ring morphology during vegetative growth; abnormal contractile ring morphology; abnormal cytokinetic contractile ring morphology; abnormal mitotic contractile ring morphology
Parent terms: is a abnormal actin cytoskeleton morphology during vegetative growth; is a abnormal actomyosin contractile ring
Child terms with annotated genes: split actomyosin contractile ring (3)

Genes whose perturbation gives this phenotype (16):
- rlc1 (myosin II regulatory light chain Rlc1): rlc1delta (deletion, microscopy) PMID:19029336; rlc1delta (deletion, microscopy) PMID:11069761; rlc1-SA (amino_acid_mutation, Not assayed or wild type, microscopy) PMID:19570908
- pxl1 (paxillin-like protein Pxl1): pxl1delta (deletion, microscopy) PMID:18256290
- myo2 (myosin II heavy chain myo2): myo2delta-tail (partial_amino_acid_deletion, Not assayed or wild type, microscopy) PMID:10022828; myo2delta (deletion, microscopy) PMID:9182664; myo2-E1 (amino_acid_mutation, Not assayed or wild type, microscopy) PMID:10769212; 1 more
- adf1 (cofilin): adf1-M3 (amino_acid_mutation, Not assayed or wild type, microscopy) PMID:22024167; adf1-M2 (amino_acid_mutation, Not assayed or wild type, microscopy) PMID:22024167; adf1-1 (amino_acid_mutation, Not assayed or wild type, microscopy) PMID:16467379
- rng2 (IQ motif containing GTPase activating protein): rng2-D5 (amino_acid_mutation, Not assayed or wild type, microscopy) PMID:19713940
- myp2 (Myo3-like myosin II heavy chain myp2): myp2delta (deletion, microscopy) PMID:30928696; myp2-(1-1621) (partial_amino_acid_deletion, Not assayed or wild type, microscopy) PMID:30928696; myo3::ura4+ (disruption, Not assayed or wild type, cell growth assay) PMID:9459302; 1 more
- cdc3 (profilin): cdc3+ (wild_type, Knockdown, microscopy) PMID:16864655
- chr4 (SEL1/TPR repeat protein1, 3-beta-glucan synthase regulatory factor Chf3/Chr4): chr4delta (deletion, microscopy) PMID:22905165
- fim1 (fimbrin): fim1-EA1 (partial_amino_acid_deletion, Overexpression, microscopy) PMID:11694585
- cdc8 (tropomyosin): cdc8-110 (amino_acid_mutation, Not assayed or wild type, microscopy) PMID:26092938; cdc8+ (wild_type, Overexpression, microscopy) PMID:16467379
- bgs1 (primary septum and spore wall linear 1,3-beta-glucan synthase catalytic subunit Bgs1): cps1-191 (unknown, Not assayed or wild type, microscopy) PMID:26132084; cps1-191 (unknown, Not assayed or wild type, microscopy) PMID:22905165
- act1 (actin): act1-16 (amino_acid_mutation, Not assayed or wild type, microscopy) PMID:10371213; act1-67 (amino_acid_mutation, Not assayed or wild type, microscopy) PMID:10371213
- mid1 (anillin-related medial ring protein Mid1): mid1-(1-100)-(401-580) (partial_amino_acid_deletion, Overexpression, microscopy) PMID:22427686; mid1delta (deletion, microscopy) PMID:14602073; mid1-(1-100) (partial_amino_acid_deletion, Overexpression, microscopy) PMID:22427686; 1 more
- ain1 (alpha-actinin): ain1-R216E (amino_acid_mutation, Overexpression, microscopy) PMID:27075176; ain1+ (wild_type, Overexpression, microscopy) PMID:11294907; ain1delta (deletion, microscopy) PMID:11294907; 1 more
- acp2 (F-actin-capping protein beta subunit acp2): acp2delta (deletion, microscopy) PMID:15743909
- cdc15 (F-BAR domain protein Cdc15): cdc15-140 (unknown, Not assayed or wild type, microscopy) PMID:9649519

Further genes annotated to more specific terms (2):
ppb1, chs2
